ZKSCAN3 (zinc finger with KRAB and SCAN domains 3)
Homo sapiens, ChEA3, ARCHS4 co-expression library

Content: the 300 genes whose expression follows the factor's most closely across public RNA-seq samples

Co-expressed genes (300):
HERC2P5, HERC2P8, OPHN1, ORC4, L2HGDH, ABCC9, SLC35E3, FAM221A, ZNF556, CA5A, SLC9A4, RPS6KA5, ARMC10, ZBTB8B, ZNF793, ZNF445, MCF2L2, KLHL33, GEMIN6, MGAT4C, XKR9, PCDHA4, ZNF506, AP4S1, CCDC122,
ZNF891, HCAR1, ZNF527, ZNF554, TSLIG3C, TCEANC2, ZBTB8A, TLCD2, CYSLTR1, LRRC57, MTND3P9, NMNAT1, SHISA9, MPV17L, TMEM212, KPNA5, NPFFR1, ACBD7, WTIP, ORC6, METTL21A, C5AR2, ADAMTS4, SPC25, KIR3DX1,
WDPCP, OR7E94P, TRIM73, ZNF713, CNKSR3, HNRNPA1P54, TCF23, TRIM72, TOGARAM2, COL28A1, GTF2IRD2, TMEM192, PKD1L2, GABPB2, HTN1, TMEM266, SLC28A2, OLA1P3, PSPN, ZNF850, SPINK9, ADAMTSL3, ZNF26, RASGRP3, CFAP69,
ZNF774, OR7D2, MORN3, ASB3, ACOT11, ZNF70, BCAS4, NEK5, OPA3, FAM228B, ZNF431, ZNF8, HELB, ZNF665, SPIRE2, AP1M1, CLN3, ZNF785, ZNF383, PDE4C, C2CD3, RILPL1, SLC27A5, ZNF382, CLN5,
CATSPERG, CCDC125, TCAF2, TBC1D8B, IHO1, PEX26, FAM227A, CCNB3P1, SLC25A16, MRPS17P1, PPP5D1P, ZNF674, DISP2, RPAP2, GNRHR2, RNFT2, MYLK3, IRGQ, AGO3, PCDHGA6, DAND5, ZNF716, KIF6, ODF2L, XKR4,
EFCAB12, PCSK7, PGBD4, TTC7B, CFAP54, XPNPEP3, CA5B, SLC14A2, ABCA9, ZNF670-ZNF695, CYB5R5, INTU, FRK, NAALADL2, CNR2, RASEF, ATP1A4, EBPL, ZBTB25, GALR1, GK5, PCDHB1, METTL2B, POLR2J3, SLC26A8,
ZNF283, PLEKHD1, P2RX5-TAX1BP3, SLC36A2, MTO1, GRAMD4P3, SPATA6L, REXO1L1P, FBXO48, LINC02210, DMAC2L, ZNF562, SULT1B1, MIPOL1, USHBP1, NEDD4, HINFP, MPLKIP, PDCD6IPP2, PARP15, ZNF320, SCAND2P, DAPK2, PXMP4, FAM110D,
ELOCP33, INO80C, ADGRD2, CDH8, TMEM182, PRR19, TMEM213, RAD51D, SH2D3A, ATP10B, F2RL3, KIAA1328, CHRNA7, DNAL1, IZUMO2, ASTN2, KCNG4, SPACA6, ZNF791, ASPA, MAPKAPK5, LRRC36, SLC16A7, ZNF844, IFT22,
USP8, NUGGC, EFCAB11, OPRD1, PCDHA9, SCIMP, CCDC30, IDO2, MTND4P30, GPR137C, ZNF843, MANSC1, KCNJ15, NOS1, KCTD19, PAAF1, ZDHHC24, RBM22P2, OLA1P2, KCNE4, STOML1, CFAP92, NDUFV3, TSSC2, DRAXIN,
DCDC1, CEACAM22P, BNIP3P37, FOXL2NB, RDH13, ZNF99, ORAI2, LRRD1, WFDC1, RHBG, ZNF726, PDE11A, CDKL5, KCNV1, ZNF766, SULT1C2, FGF13, GTF2IP7, GOSR1, PDE12, SFT2D2, TAF8, SCLY, CCDC169, INMT,
CCT6B, TSPAN10, WHAMMP3, CRPPA, TCTN1, FSIP2, HYKK, PTGR2, LRTOMT, CYP27C1, ZNF273, ZNF396, CYP4F8, TMEM105, GLB1L3, SPRYD4, YIPF4, ZNF471, ETFBKMT, GADL1, ZNF37BP, AAMDC, UBXN2A, MTFMT, DRC8,
FBXO15, GSTO2, FBXL20, STMND1, NSRP1, PDZD7, NXNL2, ZNF829, MOGAT3, MED15P9, DHODH, ZBTB3, LDHAL6CP, TMC2, U2AF2, ATP8B3, NOL9, GLIPR1L2, ZNF490, TPH2, EYS, ZSCAN30, RPP14, ZNF519, LRRC74B
